# osteoglophonic dysplasia

Organism: Rattus norvegicus
Source: Alliance of Genome Resources disease annotations
Evidence codes: IEA electronic annotation

An osteochondrodysplasia characterized by rhizomelic dwarfism, craniosynostosis, prominent supraorbital ridge, depressed nasal bridge, nonossifying bone lesions, and multiple unerupted teeth that has material basis in heterozygous missense mutation in the FGFR1 gene on chromosome 8p11.23.

Associated genes (1):
- Fgfr1 (Fibroblast growth factor receptor 1): implicated via orthology, IEA based on FGFR1 (Hsa)

Identifier: DOID:0111532
Synonyms: Fairbank-Keats syndrome; OGD; osteoglophonic dwarfism
Parent terms: is a autosomal dominant disease; is a osteochondrodysplasia
